Structure: gubernacular retractor muscle
Species: Caenorhabditis elegans
Database: Alliance of Genome Resources curated wild-type expression
Identifier: WBbt:0005825
Parent terms: is a gubernacular muscle

Genes expressed here (18):
- unc-38 (Acetylcholine receptor subunit alpha-type unc-38): (Nematoda Life Stage, in situ reporter) PMID:21423722
- plc-3 (1-phosphatidylinositol 4,5-bisphosphate phosphodiesterase gamma plc-3): (Nematoda Life Stage, in situ reporter) PMID:18604269
- smp-1 (Sema domain-containing protein;Semaphorin-1A): (Nematoda Life Stage, in situ reporter) PMID:11959817
- plx-1 (Sema domain-containing protein): (Nematoda Life Stage, in situ reporter) PMID:15073148
- rig-6 (Contactin rig-6): (Nematoda Life Stage, in situ reporter) PMID:23123963
- gsa-1 (Guanine nucleotide-binding protein G(s) subunit alpha): (Nematoda Life Stage, in situ reporter) PMID:9272860
- unc-29 (Acetylcholine receptor subunit beta-type unc-29): (Nematoda Life Stage, in situ reporter) PMID:21423722
- tni-3 (Troponin I 3): (Nematoda Life Stage, RNA in situ) PMID:14747334
- ccpp-1 (Cytosolic carboxypeptidase 1): (Nematoda Life Stage, in situ reporter) PMID:21982591
- unc-45 (UNC-45/Cro1/She4 central domain-containing protein): (Nematoda Life Stage, in situ reporter) PMID:10648570
- acr-16 (Acetylcholine receptor subunit alpha-type acr-16): (Nematoda Life Stage, in situ reporter) PMID:21423722
- lev-11 (Levamisole resistant protein 11;Tropomyosin;Tropomyosin isoforms a/b/d/f;Tropomyosin isoforms c/e): (Nematoda Life Stage, in situ reporter) PMID:7666414
- unc-63 (Acetylcholine receptor subunit alpha-type unc-63): (Nematoda Life Stage, in situ reporter) PMID:21423722
- egl-5 (Homeobox protein egl-5): (Nematoda Life Stage, immunohistochemistry) PMID:10049576
- itr-1 (Inositol 1,4,5-trisphosphate receptor itr-1): (Nematoda Life Stage, in situ reporter) PMID:15958491
- cysl-1 (Cysteine synthase 1): (Nematoda Life Stage, in situ reporter) PMID:22405203
- etr-1 (RRM domain-containing protein): (Nematoda Life Stage, in situ reporter) PMID:21611156; (Nematoda Life Stage, in situ reporter) PMID:10556089
- unc-7 (Innexin;Innexin unc-7): (Nematoda Life Stage, in situ reporter) PMID:26156999
